Organism: Rattus norvegicus
Source: Rat Genome Database disease ontology annotations
Evidence codes: ISO sequence orthology

Genes annotated directly (3):
- Gjb3 (gap junction protein, beta 3): ISO from OMIM; ISO from ClinVar PMID:12165562
- Gjb4 (gap junction protein, beta 4): ISO from ClinVar PMID:25741868
- Nipal4 (NIPA-like domain containing 4): ISO from ClinVar

Disease: erythrokeratodermia variabilis et progressiva 1
An erythrokeratodermia variabilis that has material basis in heterozygous, homozygous, or compound heterozygous mutation in GJB3 on 1p34.3.
Identifier: DOID:0111195
Synonyms: EKVP1
Parent terms: is a erythrokeratodermia variabilis; is a autosomal dominant disease; is a autosomal recessive disease
